Factor: PRDM15 (PR/SET domain 15)
Organism: Homo sapiens
Source: ChIP-Atlas target genes
Method: ChIP-seq peaks within 1 kb of the transcription start site, averaged over public experiments; at most 1,000 genes are listed

Genes ranked by mean peak score (1000):
NPAS4, WASHC2A, WASHC2C, GRM2, ZNF395, PPIH, VPS37D, MCC, CRB1, TRAPPC9, TAB3, KCNJ11, LRATD2, FLYWCH1, IMMP2L, FOXK1, EPS15, PLCB4, DNAH2, SYT5, TRNAU1AP, ATF7IP, CASZ1, EML2, KMT2C,
IGF1R, ZFYVE26, KCNAB2, NCAM1, PCDH9, INSR, IQSEC3, SSBP2, DLAT, IDE, XKR7, ZNF521, TDRD3, CAPS2, ACVR2A, AGAP2, AP3B1, NFKBIZ, MAML3, ZMYM5, PTK7, KCNJ4, ARID1B, INTS10, PRDM15,
TUT7, PIGM, ZNF280D, SYT7, SYTL1, FAAH, WWP1, KDSR, APBB2, ZMYM3, FOXN3, AIFM1, SQSTM1, MGAT4B, ZNF609, PAK5, HSPG2, SEMA6A, H4C5, SHB, SELENOV, INTS4, STK40, INO80C, SLAIN1,
KIF14, SH3BP2, SPRY1, TJP3, SOS1, MEMO1, RAP2A, DNAJC6, TET1, CDYL, ACTR3, PLS1, ACVR1, DPP10, RNF128, ZNRF3, ZNF423, STX5, MORC3, EPS8, CUX1, PRND, ANKRD39, ZNF704, POFUT3,
DISP3, SLC39A7, RXRB, EPM2A, WWOX, KANSL3, RTBDN, PPP6R1, VCP, DUSP7, CUL1, PIK3R1, FBXO16, ZNF813, PDE4C, E2F6, PSMA1, RNF114, CTSV, FOXK2, FAM20B, PLCH1, RPH3AL, SCAMP1, DDX59,
CHRM4, OSGIN1, SEMA4C, NOTCH3, MFAP3L, WDR74, CDC42EP3, POLR1D, LNX2, PPP1R2, RHOBTB2, ITGB1BP1, CPSF3, PLEKHA8, SLC40A1, ABCC6, USP3, PTEN, KLLN, ACSS3, RGL2, ZBTB4, POLR2A, LARGE1, FOXO3,
TWF2, IPMK, CISD1, ZCCHC14, HLA-A, LAMB2, MARCHF5, CXXC5, CPEB3, CITED1, RBPJ, GDAP1, DARS1, NSUN7, CYP2R1, SLC39A6, BPNT1, SPR, RAP2B, UNC5A, RRM2B, MYCBP2, PXT1, KCTD20, CTDSP2,
RAD54L, MYPOP, NEU1, FADS2, FADS1, NEO1, SMARCD2, SGMS1, TM9SF2, ZMIZ1, PRICKLE1, DLGAP3, GPANK1, CSNK2B, ARX, BIK, LRRC1, TARS1, CFLAR, PRXL2B, GLI1, ADGRL2, RBBP9, CBX2, STK24,
LNPEP, NHERF2, MNT, ZBED4, NFATC4, EMX1, IARS2, KIF16B, GCLC, TPM3, TMEM145, TSEN34, MBOAT7, VPS35, SLX4IP, ATF4, RRP12, RAB17, INKA2, DDX20, ADGRL1, SRA1, ARHGEF6, MOGAT1, ALCAM,
VSNL1, CELSR3, PDE8A, DNAJB4, CITED2, AKR1B10, GPC6, TLCD5, RHBDD3, EWSR1, SPRED2, CNTN4, ZNF766, UBC, ATP13A2, KANSL1L, RER1, MORN1, ZNF703, IL18R1, PRAG1, EFNB3, MTRNR2L2, DSP, CEP350,
IMPA2, TBC1D9B, HTR5A, NFIB, C12orf57, PNP, NHS, ZNF554, SLC16A7, RAB37, CAVIN1, PGAP1, SRSF9, HPD, TRIP12, FBXO36, BEAN1, FITM2, TEAD1, MYBL1, PNN, LSR, NAT16, CPLX2, RNF149,
ADAP1, PRELID3B, NAPEPLD, DUSP3, ADO, POC1B-GALNT4, RNF31, PSME2, MED12L, RFPL2, C1GALT1, RANGAP1, PIH1D2, NKAPD1, MMADHC, SPEG, SEC24C, HPCAL1, EPHA10, ZNF547, TRAPPC2B, CHMP5, BAG1, ZNF286A, AFF4,
CSKMT, C11orf98, RPRD2, MTHFD2L, CSPG4, STAM2, DMRT2, TRAPPC6A, CKAP2, BLOC1S3, H1-4, SCRT1, TCP11L1, OSBPL1A, GLRA1, NSMCE4A, PRPF8, RERE, MFF, PDE4D, CLCN3, FAH, CDK18, PPP2CA, ZDHHC1,
GH2, APOBEC3F, DEDD, TMPPE, GLB1, C1QBP, GALNT10, H1-2, BAIAP3, EFCAB14, MAPK1IP1L, SNX21, TMEM14A, SLC2A1, DENND2B, TBC1D8, NDUFC1, NAA15, GMFB, SMG5, CLCN4, ERCC6L2, PRRG1, SLC26A6, OTUD7B,
SPIRE2, CYP1A1, MICU2, L1CAM, STX10, IER2, TPST2, FBXO30, MAN2B2, ARID1A, PTPRR, LCA5, ARL2BP, RBCK1, TMEM184C, DONSON, CHMP1B, H2BC17, PROCA1, ZNF546, SLC26A11, SGSH, TRIM3, PGAM1, GALNT17,
TCF7L2, N4BP3, GPC4, TMEM107, MTRNR2L8, H2BC5, TCP1, MRPL18, GORAB, AGT, MAPKAPK3, IFT74, SNRPB2, CCDC50, GRB7, PKN3, PCCA, A2M, TMEM120A, SREBF2, ZNF300, DIS3L2, AGO2, RTKN2, METTL1,
EEF1AKMT3, TTPAL, TMEM121B, CD74, RTKN, RSPO1, VPS33A, UBE2A, ATIC, TCF20, MADCAM1, KLHL12, HEXA, ADORA2B, SERPIND1, APPBP2, AP3M1, ADK, ZMYM2, XPO1, STAU1, DDX27, NAXE, TMBIM1, ZNF841,
PISD, ADCY4, EMC9, TIGD2, ACLY, SNAI1, MTERF2, RHPN1, PTK2, PLXNC1, TOP2A, MRPL40, HIRA, BTRC, SNRPB, SNAP25, SLC19A1, HECTD2, ETV4, MBIP, ZNF468, ASF1A, SRSF2, MFSD11, MCOLN1,
SLC49A4, MAPK8IP2, CIB2, SIRT4, VAMP8, SCYL1, KMT5A, TOB1, H4C11, NXPH3, LOC100129484, C4orf36, UNC50, COA5, MOGAT3, USP48, PGF, VASP, ZNF232, TOP1MT, RPP38, MIA2, PLLP, MROH1, ZXDC,
RAF1, SMO, NRL, ECE1, BARHL1, TPRA1, IFNGR1, TMEM14B, ZNF182, SPACA5, BAX, POLDIP3, VARS2, CEP126, GLDC, USP15, KIFC3, HSF4, MIA3, RAPGEF2, PLD3, C19orf47, CLSPN, CHGB, UBXN10,
SRARP, PLA2G2C, KAT5, CBS, HIGD1A, ABCB10, OSBPL5, MORF4L2, PCK2, MAT2B, PITX1, MUS81, CERS5, NYNRIN, ITPR2, CYTH2, RNASEK, B3GNT2, DUSP14, MICU1, HSPBAP1, CRYZL2P-SEC16B, TRPM2, ULK1, PRKCZ,
DYNC1LI1, RANBP3, C20orf96, OGDHL, NOP16, HIGD2A, TOP3B, ADGRL3, TBPL1, MTIF3, RAB10, SPATA24, ITPRIPL2, E2F7, UGGT2, TMEM127, CIAO1, N4BP2L2, PSMG4, ZNF548, DCAF11, FDX1, MICALL2, SNX24, NDUFAF5,
ESF1, CAPZB, NPAS2, DVL3, PIP4K2B, TMEM200C, ZNF888, METTL24, MT1E, PHPT1, ATN1, SDSL, MAP3K6, LIMS1, ROCK2, ACADVL, GCA, ZNF480, SRC, NFIC, ASCC1, ANAPC16, PBX2, NSUN4, AKTIP,
MCPH1, PTRHD1, CENPO, BBS10, EFHC1, TMEM222, WDFY1, TULP3, H1-3, SERINC1, PKIB, OSGEP, APEX1, ATRIP, SLC27A4, TOM1L2, HSPA4L, DRC3, PTPMT1, DVL2, CELF1, MYO18A, MPND, CDADC1, APOLD1,
SUPT20H, LHFPL5, NTSR2, CKMT1A, KCNK12, DDX1, DYNLL1, ATP6V0B, CMPK2, ANXA2R, PGBD5, MICA, CYP20A1, ZC3H15, EMP2, SLC2A4, RAD9A, DHX15, SULT1A4, SULT1A3, BDH1, F11R, GEMIN2, COMMD8, MICB,
HMGB1, NPC1L1, H4C8, GTF3C2, SETD6, TSC2, STK11IP, NTHL1, HES3, SVOP, DNPH1, ESRRA, GDNF, CHRNB2, SMIM29, ZNF653, DISP1, SMAGP, UBE2B, CDKL3, UNC80, EXOC5, AP5M1, NECTIN2, UBE2G1,
CRACR2B, CASP9, MMP24, NAALAD2, FOXO3B, SEC14L6, SPINDOC, R3HDM4, ACBD7, YPEL2, TLN1, CREB3, UBE2F, SRRM3, TRMO, THTPA, H4C12, DUSP10, RBM45, NFE2L1, DYSF, STARD10, H4C3, DNAJC10, IDH1,
TP53I13, SELENOS, FRK, MND1, GANAB, WDR25, WARS1, ZNF12, VPS13D, HPCA, APOM, ZNF528, RHPN2, CKMT1B, FOXP4, PEMT, SLC12A6, LIF, FNBP1, EIF5A, WBP4, ELF1, SHANK2, GDAP1L1, TIMM9,
KIAA0586, DTX3, DTNA, CCDC6, KLF11, ANK1, CDC42SE1, LRRC8A, KYAT1, SLC12A5, RSPRY1, PSME3IP1, UTS2B, NRSN2, LEMD3, TATDN2, XPNPEP3, ST13, IKZF3, ATP6V1G1, NCKAP5L, MRPL3, SLC35E1, PRCP, DDIAS,
ZNF292, SST, CALM1, WDR18, PICALM, MGAT4A, GOLGA4, ZNF549, PHKA1, GMPS, NPPB, LAMP1, SBNO1, CCDC181, VMA21, METTL2A, NME6, NUP188, DOLK, H3C2, FAF1, SENP1, PTPRU, PFKM, RNF26,
LRG1, PTPRN, FRYL, SNCB, EIF4E1B, ZNF628, PIK3R3, ILF3, SLCO4C1, ATR, TMEM186, PMM2, GAA, KDM3A, GRM1, FAM120AOS, FAM120A, SRSF1, SPAG1, SLC33A1, SEZ6, PTP4A2, METTL17, COMMD3-BMI1, COMMD3,
PUM3, PLGRKT, CD2BP2, PLEKHA5, STX12, SCGN, EVI5, SCRT2, ALG1, WEE1, CDC50A, SKIDA1, ARHGAP5, ZNF823, TMEM9, PPP2R5D, LCORL, EAPP, TPD52L2, STX6, NOX4, HMGA1, ENO1, UEVLD, TPM1,
EEF1E1, YBX3, TRIM26, RASSF7, LMNTD2, IGF2BP3, YAP1, RAB11FIP4, FEM1B, ZNF251, PTPRS, CCDC92B, SLC7A6OS, PRMT7, LZTR1, GCFC2, H3C3, USP16, UBL7, PCNA, MINDY4, DNAJC3, TPCN1, DRC10, SMN2,
SMN1, H2BC18, CHERP, TMEM63A, SHLD2, KIAA0513, GLUD1, HS3ST2, RALGPS2, KGD4, VPS52, UBTF, UBA7, RPS18, BLOC1S1, KLHL5, RANBP9, LIG3, ADAMTS7, BPNT2, VGF, QRICH1, MRNIP, ZNF682, STX16,
MRI1, FAM161B, COQ6, AXL, TNPO2, DOK4, ZBTB35, OXR1, H4C15, H4C14, STMN3, SHPRH, POLR2H, GSDME, GPX4, CLCN2, SCN9A, COX18, H4C2, ANKRD36, ITFG2, TEAD4, TADA1, POC1A, KATNA1,
SLC25A32, DCAF13, TTL, ATP6V1H, SLX1B, SLX1A, RBM28, CTDSP1, BOLA2B, BOLA2-SMG1P6, BOLA2, ACAA2, TBX18, ZBED11, ZNF337, TRIM39, EXD1, CHP1, TRPC1, ANAPC10, ABCE1, CENPN, WTAP, SOD2, GET1-SH3BGR,
GET1, ERO1B, BCL7C, MFNG, CPNE5, LOXL3, DOK1, KDM4C, KIF2A, ATF2, ZNF74, MAK16, RIMOC1, RNASEH2B, RAB18, POLI, HNF1B, HACL2, CENPW, TOMM5, CARNMT1, WASHC1, SGTA, IMP4, VMA22,
CASP8AP2, TACO1, RFC1, RAB3GAP2, PBK, GINS1, CNPPD1, ANKHD1-EIF4EBP3, ANKHD1, SP140L, PET117, NOP9, KAT14, DHRS1, ZNF84, TMEM50B, H3C13, H2BC11, H2AC11, MIER2, BCL7B, BCAP29, ACSS1, CD151, WDR11,
CZIB, XYLB, FBXL18, VWC2L, TUBG2, DYNLT2, SOCS6, RAP1GAP2, ITM2B, ERMARD, CPD, HELZ, CCDC126, PSMD3, HM13, ANKRD10, DHDDS, CCNT1, PMS2, AIMP2, MED23, MARCHF8, ESRP2, CYB5R4, RSF1,
RMND5A, CRISP2, CLSTN1, AAMDC, CHAF1B, BICDL1, PSMF1, H4C6, SLC44A1, KCTD14, BET1, ATAT1, ECHDC1, RNF130, SLC5A9, ID1, HELLS, ACBD4, ST20-MTHFS, SF3A3, RSRC1, TRAPPC12, MB21D2, NOMO2, ARHGEF7
